scopoletin CTD 00006727
Homo sapiens, Enrichr library DSigDB

Set type: genes related to a drug: targets, kinase assay hits, perturbation signatures and literature links
Resource: http://tanlab.ucdenver.edu/DSigDB/DSigDBv1.0/

Genes (22):
CYP1A2, ERAP1, ERAP2, GFER, GMNN, GNAI1, HSD17B10, KAT2A, KLK7, NOD2, NR0B1, RGS12, RIPK2, UGT1A1, UGT1A10, UGT1A3, UGT1A6, UGT1A7, UGT1A8, UGT1A9, UGT2B15, XPC
